Organism: Mus musculus
Source: miEAA, GO Annotations indirect mature

microRNAs (6):
mmu-miR-425-5p, mmu-miR-223-3p, mmu-miR-541-5p, mmu-miR-181a-5p, mmu-miR-17-5p, mmu-miR-26a-5p

microRNA set: angiostatin binding (GO:0043532)
